SNORD68 (Homo sapiens): relations recorded in curated interaction databases

SNORD68 interacts with RNA28S5 (IntAct) [PMID 27184079].